Organism: Caenorhabditis elegans
Source: Alliance of Genome Resources disease annotations
Evidence codes: IEA electronic annotation

Associated genes (2):
- ntr-2 (Nematocin receptor 2): implicated via orthology, IEA based on AVPR2 (Hsa)
- ntr-1 (G-protein coupled receptors family 1 profile domain-containing protein;Nematocin receptor 1): implicated via orthology, IEA based on AVPR2 (Hsa)

Disease: nephrogenic syndrome of inappropriate antidiuresis
A renal tubular transport disease characterized by inappropriate antidiuretic hormone secretion resulting in inability to excrete a free water load, inappropriately concentrated urine, and undetectable or low plasma arginine vasopressin levels that has material basis in hemizygous gain-of-function mutation in the AVPR2 gene on chromosome Xq28.
Identifier: DOID:0112121
Synonyms: NSIAD
Parent terms: is a X-linked recessive disease; is a inappropriate ADH syndrome; is a renal tubular transport disease
